Bacteriolytic enzyme
Homo sapiens, Human Protein Atlas

Genes (3):
- LYZ (lysozyme)
- LYZL6 (lysozyme like 6)
- PLA2G2A (phospholipase A2 group IIA)
